Compound: Dyrk1A-IN-4
Species: Homo sapiens
Database: Probes & Drugs

Targets (12):
- DYRK1A (dual specificity tyrosine phosphorylation regulated kinase 1A): biochemical pActivity 8.7; cellular pActivity 7.94
- CLK1 (CDC like kinase 1): biochemical pActivity 9.49; cellular pActivity 8.09
- CLK3 (CDC like kinase 3): cellular pActivity 5.96
- DYRK1B (dual specificity tyrosine phosphorylation regulated kinase 1B): cellular pActivity 8.76
- CLK4 (CDC like kinase 4): cellular pActivity 7.79
- CSNK1E (casein kinase 1 epsilon): cellular pActivity 5.75
- CLK2 (CDC like kinase 2): cellular pActivity 7.61
- CDK5 (cyclin dependent kinase 5): cellular pActivity 6.38
- DYRK2 (dual specificity tyrosine phosphorylation regulated kinase 2): biochemical pActivity 8.22; cellular pActivity 8.06
- DYRK4 (dual specificity tyrosine phosphorylation regulated kinase 4): cellular pActivity 6.37
- CDK9 (cyclin dependent kinase 9): biochemical pActivity 5.24
- CDK5R1 (cyclin dependent kinase 5 regulatory subunit 1): cellular pActivity 6.38
